Organism: Caenorhabditis elegans
Source: Gene Ontology annotations
Aspect: biological process
Evidence codes: IGI genetic interaction

Genes annotated directly (3):
- daf-10 (Intraflagellar transport protein 122 homolog): involved in, IGI with daf-16 PMID:11381260
- daf-6 (SSD domain-containing protein): involved in, IGI with daf-16 PMID:11381260
- osm-3 (Osmotic avoidance abnormal protein 3): involved in, IGI with daf-16 PMID:11381260

Further genes annotated to more specific terms (7):
arr-1 daf-18 ins-18 let-92 mpz-1 paa-1 pptr-1

GO term: regulation of insulin receptor signaling pathway
Any process that modulates the frequency, rate or extent of insulin receptor signaling.
Identifier: GO:0046626
Synonyms: regulation of insulin receptor signalling pathway
Parent terms: is a regulation of signal transduction
Regulates: regulates insulin receptor signaling pathway
Child terms with annotated genes: negative regulation of insulin receptor signaling pathway (4); positive regulation of insulin receptor signaling pathway (3)
